Gene list: follicular stem cell
Species: Homo sapiens
Database: Harmonizome dataset TISSUES Text-mining Tissue Protein Expression Evidence Scores
Description: The follicular stem cells can give rise to both the hair follicle and to the epidermis. (BRENDA Tissue and Enzyme Source Ontology, BTO_0005099)
Set type: tissue
Association: protein-tissue associations from automated text-mining of biomedical literature
Measurement: association by text-mining

Genes (30):
- PHLDA1 (pleckstrin homology like domain family A member 1)
- KRT15 (keratin 15)
- CEMP1 (cementum protein 1)
- HOXC13 (homeobox C13)
- KRT20 (keratin 20)
- NES (nestin)
- MED1 (mediator complex subunit 1)
- SMO (smoothened, frizzled class receptor)
- S100A4 (S100 calcium binding protein A4)
- WNT7A (Wnt family member 7A)
- MLANA (melan-A)
- CLEC2A (C-type lectin domain family 2 member A)
- LPP (LIM domain containing preferred translocation partner in lipoma)
- KRT14 (keratin 14)
- KRT8 (keratin 8)
- S100A6 (S100 calcium binding protein A6)
- PDGFA (platelet derived growth factor subunit A)
- CD200 (CD200 molecule)
- COL7A1 (collagen type VII alpha 1 chain)
- CD8B (CD8 subunit beta)
- NGFR (nerve growth factor receptor)
- KRT7 (keratin 7)
- RBPJ (recombination signal binding protein for immunoglobulin kappa J region)
- MITF (melanocyte inducing transcription factor)
- LEF1 (lymphoid enhancer binding factor 1)
- HPSE (heparanase)
- MCAM (melanoma cell adhesion molecule)
- FST (follistatin)
- KITLG (KIT ligand)
- FGF7 (fibroblast growth factor 7)
